Organism: Escherichia coli K-12
Source: Gene Ontology annotations
Aspect: biological process
Evidence codes: IEA electronic annotation

Genes annotated directly (1):
- caiT (L-carnitine:gamma-butyrobetaine antiporter): involved in, IEA

GO term: (R)-carnitine transport
The directed movement of a (R)-carnitine into, out of or within a cell, or between cells, by means of some agent such as a transporter or pore.
Identifier: GO:1900749
Synonyms: (3R)-3-hydroxy-4-(trimethylammonio)butanoate transport; L-Carnitine transport
Parent terms: is a carnitine transport
Child terms with annotated genes: (R)-carnitine transmembrane transport (1)
